Organism: Gallus gallus
Source: miRDB v6.0
Method: targets predicted by MirTarget, scored from 50 to 100; a score above 80 is most likely real

Predicted targets, score 80 to 90 (1):
- TMEM43 (transmembrane protein 43)

Transcript models since retired from RefSeq, score 80 or more (5):
XM_015277647, XM_015277644, XM_015277642, XM_015277645, XM_015277643

microRNA: gga-miR-6546-5p
